Set: membrane raft
Species: Homo sapiens
Database: Harmonizome dataset GO Cellular Component Annotations 2023
Description: Any of the small (10-200 nm), heterogeneous, highly dynamic, sterol- and sphingolipid-enriched membrane domains that compartmentalize cellular processes. Small rafts can sometimes be stabilized to form larger platforms through protein-protein and protein-lipid interactions. (Gene Ontology, GO_0045121)
Link: http://amigo.geneontology.org/amigo/term/GO:0045121
Set type: cellular component
Association: gene-cellular component associations from curated gene annotations
Measurement: association by literature curation

Genes (170):
ABCA1, ABCG2, ACE2, ADAM17, ADCY2, ADCY8, ADD2, AHNAK, AKAP5, ANGPT1, ANXA2, APP, ARID3A, ARID3C, ASAH2, ATP1A1, ATP1A4, ATP2B4, BTK, CAPN2, CARD11, CAV1, CAV2, CAV3, CAVIN1,
CAVIN2, CBL, CBLB, CBLC, CD14, CD177, CD226, CD24, CD36, CD4, CD48, CD55, CD79A, CD8A, CHRNA3, CHRNA7, CHRNB2, CLIP3, CLN3, CLN6, CR1, CRIPTO, CTSD, CXADR, DLL1,
DMD, DYNLL1, EEIG1, EGFR, EMP2, ERLIN1, ERLIN2, EZR, FAIM2, FAS, FLOT1, FURIN, FYB2, FYN, GAB2, GHSR, GJA1, GP6, GPC1, GPM6B, HYAL2, IL6ST, ITGAM, ITGB1, ITGB2,
ITLN1, JAK2, KCNA5, KCND2, KCNE3, KCNQ1, KDR, LAMTOR1, LAT2, LAX1, LCK, LCP2, LDHB, LRP4, LYN, LYPD4, MAL, MAL2, MALL, MAPT, MFAP3, MME, MS4A1, MS4A4A, MYADM,
MYL1, MYO1C, NFAM1, NOL3, NOS1, NPHS2, NTSR1, ORAI1, ORC3, PAG1, PDPN, PGK1, PI4K2A, PIKFYVE, PLCG2, PLPP1, PLPP3, PLSCR1, PPP2CA, PPP2R1B, PPT1, PRKACA, PRKAR1A, PRKAR2A, PRNP,
PROM2, PRTN3, PSEN1, PSEN2, PTPRC, RAP1B, RAP2B, RFTN1, RIT2, RTN4R, RTN4RL2, S100A10, SDCBP, SELE, SELPLG, SERPINH1, SHH, SKAP1, SLC1A2, SLC6A3, SLC6A4, SLC9A1, SORBS1, SRC, STIM1,
STOM, STOML2, STX12, SULF1, TEK, TEX101, TGFBR1, TGFBR2, THY1, TLR1, TLR2, TLR6, TNF, TNFRSF10A, TNFRSF11A, TNFRSF1A, TNFRSF1B, TPP1, TREM2, ZAP70
